# ZNF146 (zinc finger protein 146)

Organism: Homo sapiens
Source: ChEA3 tissue library, urinary
Content: genes co-expressed with the factor in samples of this tissue

Co-expressed genes (300):
UBA2, NOL11, TMPO, RPAP3, MSH6, TTK, TFAM, XRCC5, ZBTB33, SYNCRIP, NDC1, TOP2A, TXNDC16, NUP133, DHX9, LARS1, MAP3K7, ARL5B, KRR1, CDK1, KLHL23, RFC3, XPO5, KIF11, LBR,
BLM, TDG, TXLNG, TOPBP1, WDR75, FIGNL1, MSH2, SCML2, MCM3, SUPT16H, NEDD1, MCMBP, MTNAP1, HNRNPC, PRPF40A, CSE1L, TSR1, SIKE1, CDC7, DNA2, TARS1, ZNF92, FANCI, CKAP5, SCML1,
RNGTT, CKAP2, PM20D2, HNRNPR, SRPK1, RBBP7, JADE3, SRSF1, DCLRE1A, ZNF45, HSF2, HEATR6, POLE2, NOC3L, NONO, KIF20B, WDHD1, GTF3C3, ZNF607, XPOT, DDX20, KPNB1, ZNF155, PPAT, ZNF30,
DEPDC1, ZWILCH, DESI2, CDCA7, HAUS6, CHML, MCM6, VRK1, C6orf120, NUP88, IQCB1, LIG3, KDM1A, BUB1B, CEBPG, ABCE1, TRUB1, BCLAF1, RCC2, LRCH2, RFC5, POLR2B, CDC23, LRRC40, RBM12,
RAD51AP1, SASS6, NUDT21, NUP205, POLA1, PLEKHA8, MIS18BP1, MIS12, TMEM237, SMC3, EIF1AX, WDR3, BUB3, DHX40, DNM1L, DDX21, UTP18, DHX15, ZNF227, LRPPRC, ELOVL4, NEMP1, IREB2, RBM27, MAD2L1,
NUP160, RAD21, GEMIN5, PDCD2, PRIM1, GLO1, ZBTB24, TCERG1, CCT4, ARHGAP19, PCGF6, UTP20, RP11-746P2.3, PUS7, ELP1, ZNF420, IARS1, KIAA1586, CENPF, CCDC43, DTL, NAE1, KIF23, KIF4A, PPP1CC,
USP1, CCNJ, LIN9, HLTF, MTREX, RPL4, KIF15, RRM1, RAN, IPO5, TCP1, MCM4, ZNF222, ANAPC1, NCAPG, PHF6, ZNF260, PARPBP, ABCB10, SLF1, HDAC2, ZFR, ATAD2, DLGAP5, EIF2S3,
SAE1, MASTL, SMC2, DEPDC1B, STK26, G3BP1, ZUP1, ZNF887P, WDR36, AGTPBP1, POLR1B, CENPQ, NUCKS1, ZNF749, NUP58, LMNB1, EXOC5, SNRNP48, PLK4, RFX6, PRKD3, PRC1, SKP2, FANCM, ZNF138,
GFM2, CBX3, SRSF2, ZNF569, FANCB, IPO7, XRCC6, CCNA2, TNPO1, CHD1L, RABEP1, SKIC3, DDIAS, ATP11C, CCT7, NUP155, TMX1, SRSF3, ZNF286A, RAVER2, DCTN4, PTPN11, NUP50, COIL, CUL4B,
G2E3, FAM169A, DHX33, LSM14A, USP28, KPNA2, TOMM20, EXOSC9, NOLC1, HEATR1, WDCP, SMC1A, RPL6, CCNC, CPAP, SMG8, TIMELESS, ZBTB39, GTF3C1, ASNSD1, CCNT1, LIN28B, PHF10, NELL2, USP9X,
VTA1, PANK3, TRIM37, COCH, OLA1, NUP54, DCP2, CCDC138, CENPH, C1QBP, IPO11, PAICS, DSCC1, CDC6, SLC16A1, GOPC, SMC4, XPO1, NUSAP1, ORC3, TDP1, UBR7, HACD3, PARP1, SKA2,
ENAH, BRIP1, TAF2, BMI1, WDR43, GTF2H3, EME1, U2SURP, DPY19L3, BUB1, RPRD1A, SMARCAD1, SELENOI, KIF14, XPO4, ALKBH8, NAP1L1, EFTUD2, CAND1, ELOVL2, AGK, PPIL1, SF3A3, PCNA, SLC6A15
